Organism: Homo sapiens
Source: Harmonizome dataset DisGeNET Gene-Disease Associations
Set type: disease
Association: gene-disease associations curated from genetic association studies
Measurement: genetic association by data aggregation from genome-wide association and other genetic association studies

Genes (50):
- ASCC1 (activating signal cointegrator 1 complex subunit 1)
- PTEN (phosphatase and tensin homolog)
- EPAS1 (endothelial PAS domain protein 1)
- CBFA2T2 (CBFA2/RUNX1 partner transcriptional co-repressor 2)
- HBA1 (hemoglobin subunit alpha 1)
- IL10 (interleukin 10)
- COL4A3 (collagen type IV alpha 3 chain)
- EPOR (erythropoietin receptor)
- PKLR (pyruvate kinase L/R)
- EGLN1 (egl-9 family hypoxia inducible factor 1)
- VHL (von Hippel-Lindau tumor suppressor)
- CNDP1 (carnosine dipeptidase 1)
- CDC42 (cell division cycle 42)
- DLL1 (delta like canonical Notch ligand 1)
- EPO (erythropoietin)
- IL22 (interleukin 22)
- HBG2 (hemoglobin subunit gamma 2)
- EGLN2 (egl-9 family hypoxia inducible factor 2)
- NFKB1 (nuclear factor kappa B subunit 1)
- SENP1 (SUMO specific peptidase 1)
- CARD14 (caspase recruitment domain family member 14)
- PSMB6 (proteasome 20S subunit beta 6)
- PPP1R12C (protein phosphatase 1 regulatory subunit 12C)
- STAT5B (signal transducer and activator of transcription 5B)
- PIK3CB (phosphatidylinositol-4,5-bisphosphate 3-kinase catalytic subunit beta)
- MPL (MPL proto-oncogene, thrombopoietin receptor)
- CYP17A1 (cytochrome P450 family 17 subfamily A member 1)
- EGLN3 (egl-9 family hypoxia inducible factor 3)
- JAK2 (Janus kinase 2)
- PDC (phosducin)
- ITGA6 (integrin subunit alpha 6)
- HBB (hemoglobin subunit beta)
- PPP1R13B (protein phosphatase 1 regulatory subunit 13B)
- HBA2 (hemoglobin subunit alpha 2)
- YY1 (YY1 transcription factor)
- HIF3A (hypoxia inducible factor 3 subunit alpha)
- PIK3R1 (phosphoinositide-3-kinase regulatory subunit 1)
- CD40 (CD40 molecule)
- STAT5A (signal transducer and activator of transcription 5A)
- PIK3CG (phosphatidylinositol-4,5-bisphosphate 3-kinase catalytic subunit gamma)
- PIK3R2 (phosphoinositide-3-kinase regulatory subunit 2)
- VEGFA (vascular endothelial growth factor A)
- HIF1A (hypoxia inducible factor 1 subunit alpha)
- PIK3CD (phosphatidylinositol-4,5-bisphosphate 3-kinase catalytic subunit delta)
- HAMP (hepcidin antimicrobial peptide)
- SH2B3 (SH2B adaptor protein 3)
- ATXN2 (ataxin 2)
- CYP2E1 (cytochrome P450 family 2 subfamily E member 1)
- PIK3CA (phosphatidylinositol-4,5-bisphosphate 3-kinase catalytic subunit alpha)
- ARHGEF7 (Rho guanine nucleotide exchange factor 7)

Gene set: Erythrocytosis
Link: https://www.disgenet.org/browser/0/1/0/C1527405
